GO term: NAD+-protein-aspartate ADP-ribosyltransferase activity
Species: Xenopus tropicalis
Database: Gene Ontology annotations
Description: Catalysis of the reaction: L-aspartyl-[protein] + NAD+ = 4-O-(ADP-D-ribosyl)-L-aspartyl-[protein] + nicotinamide.
Identifier: GO:0140806
Parent terms: is a NAD+-protein mono-ADP-ribosyltransferase activity
Aspect: molecular function
Evidence codes: IBA biological aspect of ancestor

Genes annotated directly (2):
- parp2 (poly(ADP-ribose) polymerase 2): enables, IBA
- parp1 (poly(ADP-ribose) polymerase 1): enables, IBA
